# ZNF180 (zinc finger protein 180)

Organism: Homo sapiens
Source: ChEA3 tissue library, upper GI
Content: genes co-expressed with the factor in samples of this tissue

Co-expressed genes (300):
ELOCP3, AC090960.1, RP11-56H16.1, RP11-347H15.5, IMMP1LP1, RP3-406A7.3, CXADRP3, MUSK, HAPLN4, CH17-125A10.1, RHOQP1, MORF4, CDC42EP5, ACTG1P14, RP3-486D24.1, RPL5P6, CTD-2550O8.7, RAD51AP2, UBE2F-SCLY, TMEM64, SMARCE1P6, NPAT, ADRA2C, RP11-536C10.1, PTGES3L-AARSD1,
MTND1P8, METTL27, RPL21P123, TIRAP, DECR1, CELA3B, RTN4RL2, RPS20P35, RP11-57C19.2, TTBK1, RPL21P131, HSF2BP, RPS27P15, UQCRBP1, RP11-254B13.4, AC093166.1, RP11-474D14.2, AC018738.2, KLHL12, KCNMB3, ZNF132, COPZ2, LIG3, FRAT1, CTD-2073O6.1,
AC092933.3, CTNNA3, NKIRAS2, RPH3AL, UIMC1, RP11-244J10.1, ASPSCR1, AC079834.1, ELOBP2, TSPYL3, LRP1B, GPRASP1, CREBL2, C19orf18, EPHB2, AC107983.4, CLDND2, KLHL31, TOPORS, GTF2IP7, RP11-296A18.5, MED22, EXO5, ZNF271P, PNMA3,
NRM, JAML, ALG12, PDE10A, NR2C2AP, VPS41, SC22CB-1E7.1, FAM114A1, S100PBP, NFS1, RPL3P3, HSD17B1, ZNF606, RRAS, ZDHHC12, ARMCX5, RASD1, SPON2, RP11-140L24.3, CTD-2583A14.11, RMDN1, CDKN1C, RMDN3, FAM228A, SARDH,
PARP3, TRIM34, RP11-193E15.4, BTNL2, SAXO5, SH2D3A, RPL13AP25, HSPB2-C11orf52, DMBT1L1, CSGALNACT2, AP000361.2, LRRC17, CREB3L4, RP11-288E14.2, TERF2, TEX35, SDE2, SPATS2L, WASF3, CD180, LIX1L, UBE2V2, POLB, ARC, ASGR1,
LCAT, HIC1, MYL10, DCAF10, DHX8, SERBP1, COMMD6, EDIL3, TMEM100, AGXT, TERB2, SURF2, FGD5, SIRT3, THSD4, DCTN4, RP11-709A23.2, SSR1, DCAF11, RPS2P24, CTD-2501B8.1, LASP1NB, FLRT3, OGG1, RP11-343B5.1,
PIANP, MTND1P22, CALN1, MAPK7, ZNF415, FABP5P2, PNPLA8, GADD45GIP1, TMEM242, RAI14, RPL5P34, BCL2, RP3-334F4.2, RPL3P7, RP11-270C12.3, CLCF1, CTC-479C5.12, MATN2, MOCS1, DNM2, ARMH3, RP4-778K6.1, SLC2A8, EEF1GP8, UBXN7,
JHY, ZNF281, SPAG8, FBXO25, ZNF615, LRP2BP, ACOX2, DNAH10OS, CYS1, TENT5A, RP11-106J23.1, RP11-61L23.2, RGR, SEMA3A, EDN3, SRPX2, CASK, B4GALT7, RPS26P3, RP11-627K11.1, FBXO28, MRPL12, ZNF689, RPL7AP34, RPS26P47,
GMCL1, TBCA, SOS1, GOLGA1, RPL5P17, HFE, METTL14, ZNF433, FNIP2, RPL24P2, MBLAC2, RP11-455G16.1, SMIM1, RP11-390M11.1, CEP112, ZNF253, THAP7, OGN, ZNF334, MEX3B, RPL21P111, CSRNP3, STK36, WBP11, SLC25A3,
SNAI2, RABL2B, MDK, FXN, RNF7, MCEE, TEAD3, CDC37L1, CTD-2651B20.2, RPL23AP17, CTC-260F20.3, RP11-734E19.1, PDE11A, EPOR, TLK1, SYCP3, RP11-849F2.7, ARFGAP2, CTD-2194F4.2, RP11-16E23.4, AARSD1, P2RX5-TAX1BP3, SELENOO, OR2A20P, PCDH18,
FBLN1, NDST4, PIP4K2A, ZNF563, STRA6, SHISA7, COX6C, GLYAT, SCN11A, UBA2, TVP23A, BCKDK, AC013429.5, RPL5P11, SLC16A5, EVA1B, TMED3, TUT1, NT5C3A, PGRMC2, ZNHIT6, RP11-486M3.3, AC027612.6, RP11-651K21.1, NOXO1,
BOD1, RP11-12K11.1, POLR2C, MTCO3P13, AC098592.7, PRICKLE4, PHB1P20, RFXANK, RP11-692C23.1, KB-1562D12.2, SNHG33, MAT2B, GTSF1, TXNDC17, LRRCC1, LYSMD4, RP11-572F4.1, MST1P2, RP11-619A10.1, TGFB2, ZNF90, GAL3ST4, MED28P8, H3P16, TULP3
